OTX2 (orthodenticle homeobox 2) (part 7 of 8)
Homo sapiens, GTRD 20.06

Method: at least one ChIP-seq meta-cluster of the factor in the promoter, -1000 to +100 bp from the transcription start site

Bound genes, continued:
ENSG00000234789, LOC283683, KCNA4, FRMD4A, FGF14-IT1, ANAPC13, MFSD12, SMCR2, TUSC2, AC008735.2, ESD, RPS12, RNU6-1016P, TRIM28, TBCCD1, SELENOS, AKAP1, BPHL, CCDC34P1, FSAF1, RDX, PRICKLE2-DT, CNTN2, ACP6, H2BC26,
SPTLC1, SLC2A4RG, LOC102723536, TTC6, SLC16A9, LEMD2, MFGE8, TONSL, LYRM4, GNAO1-DT, RPL17-C18orf32, ENSG00000273297, EIF4A3, MATN2, PPID, NUBP1, CDK2AP2, GNB5, RPL13AP26, GPATCH3, SYMPK, TOMM40, USP49, ENSG00000257514, SNRPB2P1,
EPCAM, MCPH1, PRPF19, MITD1, TPH1, PREP, YWHAB, ACTR1A, SNX19, ATP6V1E2, ENSG00000257355, MIR28, MIR191, RPL26P32, AL049833.2, ITGA9, IFT25, FLT3LG, ETFDH, ZNF14, LINC02043, SNAP29, H2AC21, SLC43A1, PCDHGC3,
TNIP1, ME2, ARL5C, AL356019.1, CRTC3, LINC01426, TMCO1, ERAL1, ENSG00000213539, FBXO45, ENSG00000249898, RAB3A, ZNF337-AS1, VDAC1, ENSG00000248222, LIM2, FGF19, ENSG00000223605, SUGCT, NUDT11, CYB5A, DDX56, PRH1-PRR4, FLNC-AS1, FAM237A,
DDX60L, ALG1L9P, PTTG1, TNFRSF12A, MIX23, INSM2, PARLP1, KCNH2, NES, PHKA2, STT3A, CRAT, DRC3, ZNF267, PHF6, CCDC34, RGMB-AS1, PPP1R12A-AS1, ZBTB39, ASCL4, AC097641.2, DYRK1B, NCK1, PEX12, TIGIT,
FAM174A-DT, LINC02323, AOX2P, RNU6-107P, PYGL, NDUFB3, ARHGEF25, SNHG25, CSPG4, TBCC, SNORD4B, ASAP1, PSMC2P2, TRIM66, KCNN1, LINC00877, ZNF324, PLAC9P1, THAP12, ZDHHC4, ATP6V1E1, RUSF1, CCDC22, POLR3GL, ENSG00000255730,
AC120053.1, DPP9, SFXN2, ERCC1, AGK-DT, LINC03034, ENSG00000224311, KIF3A, ENSG00000223575, ENSG00000223984, SUGT1P3, ENSG00000280304, SLC7A6OS, ENSG00000283108, ZDHHC1, GPCPD1, LOC124902815, H2AC12, PIK3R5-DT, BBS7, PHF11, TMEM258, KIAA0319, ENSG00000278382, CHN2,
WDR33, GIPR, LOXL2, NR1H4, ZCCHC17, FTH1, LINC02247, TTC39B, AP001267.1, ENSG00000259372, E2F1, AC068768.1, CCDC90B, INKA1, MICAL3, ANK3, REC114, ENSG00000224418, SRARP, ENSG00000229599, DLGAP4, FBXO33, HOMER2, CALCP, PLOD3,
IGHMBP2, AC007950.2, PLSCR2, SLC35A2, AC010894.3, NINJ2-AS1, CCDC162P, FIZ1, TRIM56, SUMF2, MAK, PARVA, ZNF334, ACBD7, HIP1, PPM1N, MIR4794, AL353689.2, PTS, EAF2, DNAH9, LOC101928622, ZNF839P1, INTS5, ENSG00000240427,
AC009309.1, ARPC5L, ACYP1, RC3H1-DT, ZNF37A, RN7SKP58, CCN1, HMGN1P12, LINC01821, LINC01179, VDR, ETV6, RFX7, ALAS1, SNTB2, RNU6-410P, RCOR1, BFSP1, AC009133.2, AC091544.7, FAM86GP, PTGES2-DT, SPOCK1, CCDC124, KIF4A,
EYA3, MIR124-1HG, AC110023.1, NR1H2, AC012313.9, SPTB, NEK4, RBM48, SNX31, RNF38, KCTD10, ACSM3, ENSG00000227934, KCNK1, ENSG00000226803, ESS2, LTBP4, TM4SF4, OLFML3, DHX58, DIP2A, ZNF814, ARSA, AGBL5, ENSG00000229186,
LOC101929408, NCKAP5L, ABCC9, SMYD5, EFHD1, SPR, LOC100421646, ENSG00000255541, EIF2B2, AFF1, ENSG00000244879, RNF13, RNU6-628P, PSMB1, CNOT11, DGAT1, MIR5787, ARHGAP35, RAB32, RNA5SP201, FCGR2A, STRIP1, AC010907.2, ENSG00000214366, PPIP5K2,
FAM168A, NDUFB2, FUBP3, DUSP3, ZNF793, CUL9, ENSG00000281873, DNAJC30, UTS2B, AP000769.2, AC027290.1, SLC38A8, ENSG00000214111, TSEN54, AC121761.2, CPVL, LINC00709, RPL36A, EFHB, ANLN, CWC15, FBXL3, ENSG00000232098, IPMK, ENSG00000236008,
ENSG00000259702, LINC01028, AL161756.1, COX4I1, EMILIN2, ENSG00000266117, STT3B, NEGR1, CLIC4, ZNF638, PLD3, AC129807.1, ZNF790-AS1, ENSG00000154874, RELCH, ABCC5-AS1, ENSG00000260249, DPY19L2, LOC375196, SMARCA4, MED21, RNA5SP125, TENM2, UQCC2, AL162726.1,
TIMM17A, NID2, DYNC2H1, PPP1R2, GJD2-DT, EEFSEC, ZNF219, RNU6-84P, ENSG00000283155, AC024267.5, ZNF800, RAB33B, HTT, STAM-DT, SLC29A3, FMO1, ENSG00000214428, ENSG00000267852, ENSG00000245526, SCAMP1, C1orf21, KBTBD6, ENSG00000271013, RNU7-20P, ENSG00000281079,
CLIP1, TTYH2, CERS4, KLF5, ZNRF3-AS1, THYN1, RASSF1, POP4, CD2AP, ARRDC4, CNTFR-AS1, MRPS18B, HACL2, ENSG00000249623, BAG5, ENSG00000228639, ENSG00000249085, TTC8, PTGR1, RPL36AL, YPEL1, ENSG00000264031, FRG1-DT, LINC03146, ENSG00000257777,
FYB2, PRPF3, ENSG00000170089, THAP5, ZNF775-AS1, ZNHIT6, RNU4-89P, ENSG00000229723, GALNT4, HTR5A, CITED4, SLC39A8, COX7A2L, SNORA70E, MGAT4C, ARL14EP, AP000356.1, AC007993.2, L34079.2, LRTM2, ENSG00000218428, C11orf52, TRPV4, ENSG00000260274, GDPGP1,
ZNF529-AS1, ZSWIM8, ATP5MK, AL512791.1, KLRG1, ACNATP, HOXC13, ZNF572, RPL21P50, MRPS14, TCFL5, PNKP, ZDHHC14, NYAP2, SHC3, PHYH, ACTR3-AS1, ENSG00000225046, ZFP69B, IL11, ENSG00000224795, METTL26, LSM11, EBF1, AOPEP,
GNAT1, AC025465.1, LONP2, TTC7B-AS1, PSMG1, ZSCAN1, AC008686.1, SMARCE1, NLN, SYT2, AL627171.1, COX7C, NHLRC3, AC103724.3, EFNB2, CASKIN2, AL138762.1, MIR190B, PTCD2, PCDH7, BMERB1, AP002439.1, TOR1B, RPSAP11, ENSG00000277967,
LOC124900204, GPS1, EIF3E, RNU5A-2P, DUS2, H2BC16P, RNU6-1289P, FAM114A1, AC010280.1, ACAP1, AL390294.1, SRRM2, ENSG00000267268, SRSF9, LOC124900316, FAM161A, ENSG00000226435, NLRC5, SLC39A12, ZNF841, NTN4, TAF3, AC011840.3, ENSG00000176222, IER3,
RNU5A-7P, SNORD63, RASGEF1C, LOC102724087, NKX3-1, MEN1, AC015726.1, ENSG00000269755, MIR137HG, RALGAPA2, HMGCL, SCG5, P4HA3, MTARC2, RCCD1, MST1, C5orf63, ENSG00000259750, ENSG00000259238, AC104187.1, AP001062.2, ENSG00000225661, GLI3, RNA5SP95, RPIA,
SLC1A6, RNU7-195P, AC093334.1, SLC4A2, PRKAR1A, SOCS2, NOC3L, RN7SKP244, LINC00347, TEN1, LINC02743, SPOCK2, UTP6, ATP6V1G1, ST6GALNAC6-1, ENSG00000217372, PURG, PGAP6, LRRIQ1, AC130651.1, CCDC121, GGNBP2, FOXP1, TAPBPL, TTC24,
ENSG00000226878, ENSG00000205056, TOM1L1, PTK2B, PDX1, WWC2-AS1, ENSG00000233720, BCL2L1, NR3C2, RNU1-70P, MNX1, ENSG00000270494, ENSG00000280163, HLX-AS1, ENSG00000226900, RN7SKP187, NHLH1, RIOX1, EML5, AASS, ZNF580, ENSG00000214110, SLC2A3, RANBP3L, CCDC85B,
AC008406.1, FOXI3, EEF1AKMT2, FAM149A, LINC01549, ORC2, NLGN4Y, FBXW5, GPR52, MTFP1, ENSG00000277427, AC096992.2, RPL27AP2, LINC03009, SCARNA17, FLJ30679, RN7SL749P, ENSG00000237276, BZW1-AS1, SNORA30B, IRF3, ENSG00000234614, RNU6-784P, ZNF417, PEDS1,
ACAA1, RNU6-113P, RNF150, ZNF652, AC008443.3, NPC1, ZBED8L, IKBIP, OSTM1, LOC392266, CABIN1, CNTN5, WARS1, NUAK1, FOXN3, AP001267.2, ENSG00000239899, AC022509.4, USP3, RNPC3, KMT2B, NFIC, GNAL, SMARCD1, NAPEPLD,
ALG12, UGP2, LOC100133252, RRAGA, ENSG00000220377, TMBIM4, KRABD5, AP003774.1, DST, LOC101927377, SCGN, ITSN1, GPR63, CYP2U1, AL157904.1, ENSG00000227799, FMNL2, SUN2, VPS37D, UNC119, ATP5MF, ENSG00000259054, EGLN3, H3C9P, ENSG00000267174,
HEXD, SOX1, ENSG00000229582, SPRTN, ERLIN1, LOC105378066, TPST2, AC068888.2, MILIP, BORCS8, ENSG00000215296, HCRTR2, GABRR1, RBP2, WNT5B, NSMCE4A, BLOC1S2, TRIM44, COL23A1, CMPK1, ENSG00000279497, FCRL3-AS1, CALCOCO2, CXXC1, ENSG00000254553,
TAF1A-AS1, CRIPT, LGR4, TRIM15, SLC6A3, AL513327.3, LOC124902629, DNAJC11, TRDMT1, ENSG00000270776, DMXL2, CHMP4B, QARS1, LINC03064, DOCK8-AS1, AC099524.1, PSMD5, ENSG00000214772, RNU6-139P, PPP1R3F, CORIN, SEC24D, KCNRG, RNU7-128P, IDH2,
UBE2H, GPR79P, LOC105375166, AC092125.1, NAXD, DUSP4, AC025871.2, TPD52L1, ENSG00000212051, AC073957.2, CDK16, KLHDC3, DNAJC9, NCOR1, ALKBH2, B2M, ENSG00000234535, LSM1, AC009812.1, ANKRD19P, KCNT2, APAF1, ENSG00000235159, ENSG00000254331, MREG,
SMARCB1, SORBS2, ENSG00000258539, MTCO3P47, RPSAP10, SCARNA16, CCDC167, FAHD1, ZDHHC24, PYGM, TTC23L, LINC01775, ZNF264, LSM8, PPIL3, EPHX1, ODC1, BMF, RNU1-133P, HAUS3, RN7SL568P, SCAPER, AC130710.1, ENSG00000272869, LBHD1,
TMBIM1, MALAT1, RNA5SP184, AP000892.1, CCDC97, ENSG00000257137, RNA5SP485, ADRB2, ZDHHC6, LDLRAD4, PDRG1, AC012213.2, SNIP1, PHKG1, HGSNAT, SCN3A, NOL8, FASTKD3, RAB18, TANC2, CD9, ZNF860, RN7SL426P, AP000911.1, GOSR2,
ENSG00000259577, TOMM22, PLA1A, ENSG00000215720, ENSG00000261647, SNX22, CCNDBP1, MARCHF8, ORC6, SYDE2, MLH1, RAN, TARID, PLAU, ENSG00000274212, DRAM2, ENSG00000258474, PRDX1, APC, PLCD3, POLL, PLIN3, FNDC1-AS1, ENSG00000263884, AC009464.1,
GRIA2, UBE2Q1, RPL41, CAPN1, RAD23A, AC008443.4, CNR2, ENSG00000242736, ACCS, OR8Q1P, FOXD1, CCDC142, JRK, ST3GAL1, ENSG00000279065, AC007996.1, RNASEH2B, TAF1B, CRIPTO, GMDS-DT, ABCC1, LOC105370829, RPUSD3, CST3, RMDN2,
DGKB, ENSG00000205018, CEP162, AC023137.1, ENSG00000259020, EZH2, PLEKHG4, CYTIP, DNA2, ENSG00000251301, AC090503.2, MIR4681, ENSG00000276074, CFAP77, CNPPD1, FASN, ENTPD3-AS1, DDX3Y, ENSG00000203321, CTTN, UPF2, ENSG00000258711, ENSG00000280303, ZNF384, ENSG00000234690,
UBALD2, TM7SF2, TSNAXIP1, SLCO1A2, ALDH16A1, RNA5SP373, SCARNA2, NSMCE3, FARSB, ENSG00000274637, RNF168, EMC9, OTUD6B, ARL15, ADAM23, SLC35E1, NKRF, AL049840.3, MIR548L, CYB5R4, AL031773.1, MZT2A, SZRD1, ATR, TK2,
PRORP, PIK3R1, PLXND1, LRFN4, AC013436.1, DCUN1D3, GNAQ, DTL, PTPN11, SLC4A9, GPRC5B, SLC6A20, UBE3D, IL15, NF2, PDE6B, POLR1E, EN2-DT, TTC21A, GHRHR, FBN1-DT, SYNPO2, ENSG00000170919, PTCH1, FADS3,
PDGFRB, RRAGB, LINC01878, CFAP69, ENSG00000230249, TRAF3IP2, FBXO36, SLC25A45, NDUFA1, AC009656.1, UBE2G2, H2BC8, CDK20, ENSG00000215464, ENSG00000273154, AC007922.1, AL136984.1, SIGIRR, LINC01513, KCNMB4, RAB11FIP2, ENSG00000204860, MIR488, LINC02522, TARS1,
NMRAL1, ENSG00000229609, EXOC1, C2CD2, CBLN1, PCNX2, CITED1, ZSWIM2, MED16, AC074031.1, ENSG00000223503, RAB3D, LOC105377329, RNF187, ZNF550, RHEBL1, ENSG00000255073, AC012038.2, AL358393.1, SLC2A8, SLC49A4, ENSG00000250885, LINC02492, TP53, UBA1,
CCDC7, NPTXR, AL160313.1, TMSB10, PELP1-DT, TP53TG5, SPAG5, CPDP1, ENSG00000225173, RNU6-1035P, SNORA40C, AAR2, ZNF697, CERS5, ENSG00000259498, SLC25A48, ENSG00000225880, ZNF608, GKAP1, CELF3, GIGYF2, AL133520.1, SPRYD4, LIMK1, LINC02534,
PHB1, ENSG00000232022, AIG1, CD96, ALOX5AP, AP001412.1, PHF12, MRNIP-DT, LBX1-AS1, ENSG00000277511, ERICH1, NFKBID, ENSG00000225742, SSBL3P, SARNP, MAGOH-DT, LINC03008, FBXL6, TRPM4, STYXL1, TSHZ1, ENSG00000237021, HEY2-AS1, ZNF451, IL12B,
SLC17A6, CRACR2B, HTD2, ENSG00000253691, NLRP1, ENSG00000197099, OGFOD3, RN7SL828P, AC067960.1, MIR4634, MIR99AHG, OPCML, MAP3K19, SP9, ZNF615, SMC6, VASH1, NRBP1, LINC02609, ENSG00000230658, RPS20P29, RPL23AP39, FAM234B, GAR1-DT, IFNA11P,
ROBO2, AL353801.3, TDRD6, MIATNB, ENSG00000263435, LINC02944, NCOR2, AL133304.1, NTRK3, HSP90B1, CEP350, LINC00940, AC093083.1, RASL10A, ENSG00000227946, TGS1, CLCF1, SP3, ZNF84, AL161668.1, ENSG00000264373, PSME3IP1, PTPRM, OXNAD1, TMEM205,
PHF10, PPCDC, VPS51, IGFBP2, DYRK3-AS1, SAMD13, AC099684.3, ATP12A, ENSG00000250619, SIRT7, SLC25A13, ENSG00000215154, ENSG00000223797, SNRNP70, IDO2, HYLS1, PIBF1, GCC2-AS1, ENSG00000259953, ENSG00000280890, SVOP, AC013565.3, GON7, NACC1, TSSC4,
MIDN, ENSG00000234688, AL023881.1, ANKRD10, ENSG00000279235, ENSG00000272980, APLP1, CCDC102B, LPO, SMARCA5, FBXO34, TDP1, TAGLN2, TMEM11, ENSG00000277544, ZNF347, DPY19L4P1, PSMB10, AP002770.1, AF111169.1, H4C16, AC011481.1, DPY19L3, ENSG00000259316, DTD1,
LOC124907878, PLEKHA3, SMG7-AS1, RFC4, ENSG00000243295, ZMYND8, LOC100420066, ARFGEF2, SSTR2, C1QL4, CSNK1G1, SMIM24, ARHGEF3, LOC101927687, EIF2B5, AL358472.3, HUWE1, ENSG00000261202, ENO3, CCAR2, DDIT4-AS1, MIR4639, BRINP2, SYP, LINC02166,
ARL5B, HASPIN, SMIM26, AC004156.1, LRRTM4, CD8A, BST2, BIRC5, TRUB2, AL139118.1, FAM135A-AS1, GLIPR1, SOAT1, KPNB1-DT, STXBP2, LSM2, SULT2B1, SCMH1, SNAP25-AS1, ZSWIM9, GSS, LUC7L3, SNORA19, IGFLR1, ENSG00000279565,
ENSG00000248351, RNA5SP274, DNAJC25, KRT19P1, PSMB3, ENSG00000279348, UBE2D1, FAM20A, AL355297.3, PDE7B-AS1, RNU6-304P, PKNOX2-DT, MIR1322, FLNB, EHMT2, G2E3, ENSG00000237456, DNAJC25-GNG10, ENSG00000283233, TAL1, SPOCD1, STX7, HDAC5, CFAP126, SNHG1,
IGLV1-36, PPP1R35, RNA5SP156, JTB, RPL29P34, C3orf18, RNF6, POU3F2, CRY2, CRYBA2, ENSG00000279979, KIF15, IZUMO4, RN7SL470P, GNAI1, BBOF1, ENSG00000235280, PGK1, PRDX4, ENSG00000257489, ASCL5, UBTFL2, ILRUN-AS1, ABHD14A, ARID4B,
MARCHF6-DT, HERPUD2-AS1, MARCHF4, POMT1, GLB1L2, BMP2K-DT, ENSG00000258790, AL451137.2, R3HCC1, CRTC1, BBS9, PAG1, ENSG00000141858, TATDN3, PLXNA4, A4GNT, BRSK2, NECTIN2, PNRC2, ENSG00000277142, SLC16A3, RIC3, ZNF470-DT, ZNF571, APOL4,
PDGFA, ENSG00000226519, AC243571.2, IRF2-DT, QKI, TCF24, SNORD32A, SAXO4, RCL1, ENSG00000257624, BAK1, RYK, ATP5MG, USP42, RNU7-19P, OST4, USP48, IFNAR2, SMYD4, STRN3, RBM4B, ENSG00000231802, H3P9, VAT1, BOP1,
APEX2, COX6B1, AC016722.3, COG1, NRROS, ENSG00000267426, CHD5, ENSG00000200385, AC016257.1, APP-DT, AMOTL1, MTERF4, MID1, FERRY3, ETV3, AC079352.1, PLAGL1, TOP2A, PEG3, LDHA, PLA2G15, CTH, ENSG00000267618, PMFBP1, AL035071.2,
MIR4755, TRABD-AS1, ABCC10, LINC00310, GAU1, LARP1B, CLNK, ENSG00000252139, ITM2B, PCDHGA10, LINC01964, AC008543.5, CCDC158, TMEM216, EML1, SCDAL, ZBTB8A, SGTA, FIBP, SNORA6, DYNC2I2, ZNF215, AEBP1, VPS13B, AL392023.1,
ENSG00000258018, CALM2, AC006115.1, AC079031.1, HSPH1, PNP, WDHD1, USP40, MTCO1P39, RNU4ATAC, SACM1L, PTPRK, SLC7A6, CRACDL, TRIM47, LOC101927269, CHMP3, SIX4, MKKS, PNMA1, IFT74, ADHFE1, WBP4, SLC6A15, LHFPL2,
LOC105372990, DUSP10, KRI1, SPATA18, HNF4A, AC100791.2, NHERF1, AC026585.1, FST, HNRNPUL1, ENSG00000200783, ADAM11, LINC00358, KRABD3, LATS1, ASCC2, LLGL1, MPP1, ENSG00000248996, RAMAC, ADAMTSL4, LCORL, COQ7, RPSAP18, ELMO2,
AQP5-AS1, ENSG00000237609, NFKB2, ENSG00000254552, UBR7, ENSG00000226886, SFTA1P, TOMM5, AC092828.1, OGA, CFDP1, RALGAPB, RNU6-8, ENSG00000231991, DDX11L5, ZFC3H1, RAD21-AS1, ANKRD13A, DHX15, ANKRD40, MSH4, TTC9, BMPR1B, PLRG1, RNA5SP486,
G2E3-AS1, LOC101928499, GUCY1B1, CYP2W1, RPL23A, NR2C2, ENSG00000269859, EEA1, ENSG00000271269, MARCKS, STAM2, SELENOW, ENSG00000255727, RTL6, ENSG00000234636, BRME1, AC074286.1, MYH10, CSPG5, NUP155, PDCD6IPP2, KICS2, PUDP, PRO1804, LOC124900269,
SKIL, CATSPERD, TBX22, MMUT, SDHAF2, ZNF148, SERTAD1, MTA1, WASHC5, MIEN1, COL1A1, TRAJ54, UCKL1, SH2B1, UFM1, COPB2, LRRC56, ENSG00000258748, COPZ1, PTOV1, PLSCR1, ARMH3, CHN1, ENSG00000279364, MAP3K5-AS1,
NRIP1, FMO4, TRMT5, BCAP29, TSPAN11, ENSG00000245958, ENSG00000227905, RANGAP1, ZBTB11, EIF3J, HUNK, RPS3AP7, NUP54, CDH11, EVC2, CAMK2D, RN7SL847P, PIK3R3, ENSG00000230530, MRTO4, MIR186, DPEP1, ENSG00000237099, AC006974.1, HYPK,
ADCY7, CDC7, DNAAF4-CCPG1, ZHX3, PYURF, SPIRE1, SPICE1, METAP2, PRRT3, PACSIN1, DGUOK, AC091271.1, PPME1, RC3H2, LSG1, ERCC6L, SSTR5-AS1, ENSG00000213172, AL391863.2, ENSG00000250344, ENSG00000258740, AC005972.1, HSPE1P24, GPR83, ENSG00000234261,
MTATP6P31, HSPA13, PMS2, PDIA4, ELOCP24, NAA35, MGST1, MTHFR, GEMIN7, BCDIN3D-AS1, ENSG00000267188, ENSG00000227541, RSPH14, ENSG00000243993, PINX1, TIMM13, ENSG00000229616, AL390066.1, ENSG00000264545, AC015908.3, ZNF280D, LIN28B, EDF1, AHCY, B3GNT5,
ENSG00000196826, DDX42, SWT1, CTNNA1, PDIA3, AL357078.1, CCDC80, AC009902.3, RAD51AP1, SEC61A2, LINC00575, CZIB-DT, LINC02987, CD101-AS1, KLF7, SREBF1, MIR3180-5, MMS19, DAAM1, ENSG00000269139, EIF4A2, DPCD, ANGPT2, WDFY2, LOC124900452,
ZNF286B, ABT1, ENSG00000248128, ENSG00000235357, VARS1, ENSG00000259675, ENSG00000272259, SLC35B1, ENSG00000219681, EIF1AD, CAMTA1, ENSG00000248126, LIN7C, MANBA, SF3B2, POLR3A, NEK2-DT, ANTXR1, CYP2R1, ENSG00000283304, ENSG00000243193, NRF1, CUL7, USP27X, VANGL1,
AL356859.1, PTTG1IP, AC124069.1, AC009118.3, ZNF184, AFG1L, Z69666.1, SPON2, PSMB7, TOR1AIP1, PHYKPL, BTN3A2, LRRC4C, ENSG00000235021, MN1, MASCRNA, OTUD5, TSPAN18, FLNA, ARTN, B3GALNT1, PPP1R11, CRBN, BID, TMEFF1,
ENSG00000231881, MRFAP1L1, ZSWIM3, ZNF850-DT, AKAP17A, SENP3, RPL23AP11, GS1-278J22.2, PABPC4, ATP6V0C, NEDD8, PDE4D, CCDC183, MIR204, OR52E6, C7orf33, TTR, KCTD20, FBXL9P, PHF13, GPRACR, LINC00705, ENSG00000228238, TPRG1L, MIR30B,
LINC01362, AC105275.1, IPO7, ENSG00000176700, SNRPA1, PRTG, RNU4-55P, ENSG00000231684, PFDN1, AC087588.2, ENSG00000267582, LOC124904362, ENSG00000228482, TRIO, ENSG00000246250, EID1, BUD13, AC018552.3, METTL23, ZCCHC14, GJE1, GNAO1, AC233280.1, TRIM54, ZNF786,
H3-3B, MTCO1P9, GARS1, MRPL35P2, COPRS, SRPX, RN7SL480P, ENSG00000262420, PFKFB3-AS1, ENSG00000272205, LRRC59, AL133304.3, ENSG00000242358, CLN6, ZNF34, ACTR8, WDR44, GID4, RPP25L, ENSG00000249740, WDR53, ARHGEF39, ZNF713, MYO5BP2, AL136361.1,
TMEM14C, GABARAPL1, NUP133, CHKB-DT, TRIM29, ECHDC2, TMEFF2, KBTBD11-AS1, AL359182.1, CEMP1, RPL36P12, NT5DC2, CCDC102A, E2F4, AC079779.1, UTP20, RNY1P11, AC011731.1, CLK3, PAICS, TBX2, SCGB3A2, TSPOAP1, CCDC163, DSN1,
ENSG00000259788, AC011500.3, MROH7, BRCC3, AFMID, RAB9B, ENSG00000214289, DLGAP4-AS1, HTT-AS, NARF-AS2, RSRP1, TM9SF1, DNAJB4, PDE3B, LINC02243, CTBS, RBMS3-AS2, KIAA0825, GTF3C2, PTDSS2, INSIG2, ZSWIM7, ENSG00000225652, GEMIN8, NEMP2,
MRPL15, SAR1B, CLP1, AC004771.4, ENSG00000272994, SPC24, ENSG00000262633, AC005614.1, TMPRSS3, GATD1-DT, LINC01260, BNIP3L, PSME1, ENSG00000227775, GFRA1, FLT4, AC027514.1, ENSG00000279913, ENSG00000140650, PEX16, ZPLD2P, STX5, AC073657.1, AC087289.4, KIF20B,
ENSG00000237888, HCCS, ENSG00000222460, TSACC, BNIP2, PPP2R5B, RPL18AP4, FZD10-AS1, IER5L, PDE4C, TRMT9B, ENSG00000164053, NFATC4, LIN37, SETMAR, DENND4B, ENSG00000255672, MTO1, NAP1L1P3, RPL12, CCDC74B, CMC1P2, SNORD18B, RAB26, LINC00951,
TMEM138, ARRDC1, Telomerase-vert, TSR2, BRF2, ZPR1, TSNAX-DT, ENSG00000268858, SUN3, ENSG00000224367, POLQ, NALT1, STIM1, FGF13-AS1, ENSG00000228215, ENSG00000263620, HNRNPLL, CLPX, AC138393.3, SIVA1, AL160290.1, CCNB1, SIPA1L1-AS1, LINC02292, ENSG00000232663,
AC004069.1, ITM2C, RBAK-RBAKDN, CACNA2D3, MT-TY, COPS8, RNU1-93P, PHLDA2, MATCAP1, GDPD1, LINC01953, LINC02693, UCP2, MEF2C-AS2, ENSG00000069712, ZNF559-ZNF177, SCARB2, OGFOD2, DRAXIN, RGS12, AC020718.1, RP1L1, PHOSPHO1, AC020891.1, NLRP2,
TOMM6, SSMEM1, MKRN2, LOC124903031, SACS, SYT3, VWDE, ACOT13, ENSG00000232983, IMPACT, OSBPL3, MEGF10, ENSG00000254811, ENSG00000243766, MIR211, FAIM, MOV10L1, AC068724.1, SLC9A4, PCCB, MEIOB, EIF4G1, RAB5C, GRM5, RNU6-1160P,
RABGAP1L-DT, RPS2P31, ENSG00000251614, ANXA2R-AS1, SLC40A1, MIR4754, ANKRD36, GRINA, AC092171.4, SSBP3, GNA11, ZDHHC23, SLC29A2, WDR90, OTULIN, USP5, MLEC, CD4, TOP1, STRA6, AL583804.1, ASH1L, KANSL1-AS1, GLMP, NSA2,
ATOX1, RSPH4A, AL606468.1, SMIM14, STEAP1, CETN2, CDK5RAP1, RUMY2, PPP1R26, PRKRIP1, EIF4H, SLC61A1, ENSG00000280117, DNAJC17, ENSG00000274414, RWDD3-DT, ENSG00000224358, DCN, SGCD, RUFY1, ENSG00000255983, SELENBP1, VAPB, REXO5, ARFIP2,
CTNS, ENSG00000267287, AC118754.2, TRHDE, RBM6, RBM44, ENSG00000257658, ENSG00000223657, NOX4, ZNF420, TLDC2, DNAJC9-AS1, CEACAM7, WNT5A, ENSG00000266416, MIR1294, SNORD71, MIR4999, ENSG00000229766, ENSG00000258959, CTCFL, ENSG00000261606, LTB4R2, LINC01607, ENSG00000234775,
NECTIN3, MCM2, CES1, ESYT2, SLMAP, TRAPPC6B, ENSG00000248702, ENSG00000233891, ENSG00000235512, DDX19B, SEC16A, AC084030.1, WSB2, ENSG00000260233, PXT1, ENSG00000158747, RECK, SLC27A5, LINC02741, PGLYRP4, ENSG00000279199, NFKBIA, D21S2088E, SDSL, SRP19,
TMEM274P, SEC63, ACLY, MTCO3P24, ENSG00000242195, B4GALNT1, ENSG00000246263, FOXL1, ANKRD49, LOC105370969, ZNF436-AS1, CLPTM1L, LOC101926907, LOC122526780, AL136309.4, GPR37, TCAIM, SIX3, KCTD21-AS1, EIF3L, LOC105378482, UCHL3, KLF14, EXTL2, RHOT2,
ZNF718, TAOK1, ENSG00000223282, NDUFAF2, ENSG00000255145, ZNF611, CALB1, DDN, ESYT1, UNC5C, OSR2, LOC105370947, YBX2, ENSG00000268750, RARA, AL031772.1, CLCNKB, TMEM252, WDR54, GXYLT1, PARK7, SLC6A9, ERCC6L2-AS1, LINC02210, ENSG00000282111,
LRWD1, LOC101928450, ENSG00000269590, YTHDC2, RND3, AC022154.1, ENSG00000235013, RNF157, COPS7A, SLC17A5, PNPLA2, ENSG00000236307, SUV39H2, ARFGAP1, ENSG00000240875, RNF111, GINS4, DNAAF4, PKP2, SH3D19, THAP2, RNA5SP512, KCP, HOXD12, EIF4G2,
CYP4B1, RPL7P44, RNU6-681P, COL6A4P1, LOC105379327, XPO5, GLT8D1, TIGD7, SRSF8, TCF19, LINC01551, CD82, GPR19, CLDN12, ENSG00000258728, AC020907.4, CDC40, GARRE1, SNAPC4, MAPKAPK3, LOC105369515, CYB561D2, COL4A6, TMEM200B, ZNF682,
DEPDC1B, MYOM1, ENSG00000237130, LOC124900352, KIRREL3, MFRP, UBE2E2, SKAP1, ZNF154, COL25A1, ENSG00000257956, ENSG00000266933, KANSL1, GRIN2A, SLC36A1, RNU5E-6P, LRRFIP2, ENSG00000262691, GCHFR, RECQL, PROSER3, ATP2B3, TNFRSF10B-AS1, RPS7, ATF7,
LARP7, ADAMTS1, NIPAL1, EPB41L3, PRDM11, RNGTTP1, GFER, TMEM116, ODAM, MIR4257, RUSC1-AS1, LINC02387, KLHL22, ENSG00000238058, PPARA, ABRAXAS2, CMTR1, ENSG00000266673, LOC105377259, EDN1, ENSG00000223396, ORC5, ENSG00000268889, ENSG00000258446, SENP1,
NABP2, FGA, AL049629.1, RPL17P39, ENSG00000231424, AC068205.2, LINC01495, RNU6-92P, ENSG00000227417, ENSG00000256356, SNX5, POLR3C, AL137024.1, RBM11P1, ENSG00000219284, LOC124907725, FOXRED2, BARHL2, MARK3, RPS3, TPD52L2, HHLA2, UBP1, SLC25A1P5, CNTNAP5,
TFAP2A, HCFC1, AL135905.1, ENSG00000280211, ENSG00000259347, YTHDC1, ENSG00000222693, RCC2, DGAT2-DT, USH2A, ENSG00000265015, TRBV20OR9-2, PPP2R1B, AC069185.1, ZNF578, NOXA1, SUN5, ENKUR, ZIC1, LRRTM3, RPS4Y1, TUT1, MIR4258, PLD6, NBR2,
MIR3183, EXOG, C4orf36, AIDA, PPP1R15B, MRPL30, N4BP2, MIR4438, FHIP1B, FGD6, ENSG00000223452, BHLHE41, SLC68A1, KPNA6, ZNF12, ENSG00000237938, SELENOTP2, DCUN1D1, LIN9, MIGA1, NONO, SAT1, AC018761.2, RNU6-692P, CYYR1,
TBC1D8, FAM241A, TSGA10, RNU6-947P, DIAPH1-AS1, MT-TM, DDX39B, SLC30A4, ASTN2-AS1, AC131971.1, C11orf65, BLOC1S4, PSEN2, HABP4, CDH18, ENSG00000226041, ENSG00000271138, ZNF397, KC6, PCDHB11, BAX, CALCOCO1, ENSG00000279605, ENSG00000276670, GLG1,
RAB12, VPS35L, KCNJ10, ENSG00000231840, QTGAL, CEP95, CTF1, NRG3, SNORA57, ENSG00000272446, DNAJC2, RCN2, AC008067.1, RNU6-597P, LINC00397, GCNT2, ALDH1B1, PCDHA3, GTF3C1, ERO1A, PTCHD1, AP003049.2, RNU6-554P, AQP3, FBXO7,
SMG8, LINC00837, EXO1, LCOR, LINC02412, RFC2, ABCC5, ENSG00000254014, SIRT3, LOC124900375, ST3GAL4, ENSG00000222210, ZFAND6, ELOC, ENSG00000234379, AL023806.1, AC112907.1, RNU7-1, ADK, TSR3, XRN1, ENSG00000280046, LINC02731, FBH1, ATG10,
FOXRED1, VPS29, ZNF613, ITIH4, WAS, ENSG00000232624, ENSG00000280269, RNU6-411P, LINC02556, RN7SL258P, RPL23AP51, ENSG00000205105, GOLGA3, RNF157-AS1, PORCN, PPM1A, HERC2P2, ENSG00000251675, ZBTB22, NR1H3, NOL11, CHCHD5, MCRIP1, CLTB, TRIQK,
AL117328.2, FAM111B, PNMA8B, MTFR1, ENSG00000224896, SLC20A1, TMEM18-DT, ENSG00000282995, SENP2, LHX4, ZNF524, AMN1-AS1, IDS, EMC8, CHCHD4, AC121764.1, LOC112267992, MAP1LC3B2, BAG6, WDSUB1, STK32A, ZNF134, BACE1, RN7SKP175, ITPK1,
ENSG00000223617, ENSG00000227028, PLCZ1, ST20-MTHFS, ARL8B, RASSF3-AS1, AC091849.2, SLC25A35, COX7BP4, NPS, ENSG00000230046, AC087280.2, IL6ST, PEX26, HTR1E, LINC00501, CCDC32, RSBN1L, FKBP8, ENSG00000249069, FAM86B1, MIR3921, GGPS1, PAK1IP1, ENSG00000169253,
SNORD36B, OLIG3, ATP5MC3, OXSR1, AL583810.3, ENSG00000228082, ZNF410, SLC5A5, DNAJC4, CCDC141, ZNF343, LINC02615, SEC61G, LINC01547, COA8, RAD18, DYNLT2B, SLITRK6, ACOT9, ENSG00000234784, GANAB, CHST2, ITFG2, ASTN1, AL731555.1,
ATP2C1, ENSG00000188365, KCNH5, GSN, SEPTIN7-DT, ARHGEF26-AS1, CRLF1, NXT1, DDIT3, FRMD6-AS1, GSR, ENSG00000213999, AKR1A1, ENSG00000272741, RNU6-431P, DGAT2L6, MYLK, MIR2113, TERF1, EIF2AK3-DT, PIP5K1A, TMX2, ADAMTS16-DT, ENSG00000279036, CCNL1,
CBY1, HLA-DOB, TMEM184C, LZTS3, AC145124.1, FDX2, ZCRB1, AARD, MED19, HDGFL3, TFPT, MIR4497, GCLC, NCKAP5, ENSG00000226819, AC008808.1, ENSG00000279446, PRR11, ENSG00000241200, BAG2, SF3B5, ZNF321P, WDR4, CLEC12B, ODF2,
ATP2B1, RASSF1-AS1, SBDSP1, LINC02762, CARMIL1, CLUH, PIGO, MYPOP, INTS1, FLACC1, SLC25A6P6, UBE3C, NBN, AC004054.1, WSB1, SERINC4, NEK1, MIR378H, UNKL-AS1, AC096586.1, LOC124900361, LDAH, COPS3, DOLPP1, CCNY,
VAMP8, SNORA50C, SLAIN2, HSPA4L, LYPLAL1, ENSG00000214106, DPYSL2, OTUD4, ENSG00000253111, ZFTRAF1, KAZALD1, CSE1L-DT, SLC4A1AP, WRAP73, ENSG00000230438, HOATZ, SPCS1, CEP89, IFFO2, SEC22A, RNA5SP443, H2AC11, ENSG00000279329, LMLN, ENSG00000255864,
KDM5B, SBNO2, MIR3928, VWA8-AS1, FAM117A, LRRC37A5P, NABP1, GPM6B, CHCT1, ENSG00000204709, LINC00934, L1TD1, AL162591.2, AL157392.4, ARHGAP22, VPS53, SBF1, LRRC61, GLRX2, ENSG00000267360, RNU1-75P, ENSG00000197943, DCX, NR6A1, MORC4,
SDHAF3, RHPN1, ARHGAP5, CYCS, LOC124903254, FMR1NB, AC139530.1, RN7SL20P, XKR7, IGF2BP2-AS1, FIBCD1, SNORD43, ENSG00000260173, ABL2, TEC, ZCCHC12, SLC45A4, SIM1, SHC4, ENSG00000271361, LCP2, YDJC, TAPT1, AL023806.2, AC002550.1,
PTBP3, PDE1B, TMEM248, HNMT, OR2A5, TCTA, AP006623.1, ENSG00000277755, HDHD3, BMP5, LIPH, RN7SKP260, AC005837.4, PBX1, SRSF4, RNF138, USF1, ENSG00000215905, GPX3, ZNF155, RUFY2, ENSG00000256591, TILRLS, ZNF821, AIFM2,
RNU6-306P, ENSG00000256646, SNORA63D, NUFIP1, TRIL, ENSG00000232788, AC126763.1, TMEM200A, DRAP1, ENSG00000226864, ENSG00000253784, CARMIL3, ENSG00000255267, UBE2J2, GSK3A, CLVS2, KCTD12, AC139712.3, AC022498.1, MDH1, ENSG00000233491, MYEF2, TBP, LINC02226, CHAF1B,
MLXIP, TMEM223, PRDM13, HELZ, CFHR3, PLCG1-AS1, SYTL2, ENSG00000276302, RSL1D1, ST3GAL6, PIGV, NBDY, ITPRID1, GLIS3, CCDC112, KIFAP3, NHLH2, BSDC1, TMEM141, CCT4, MARVELD2, PLPP7, AL158834.2, AMBN, SLC2A11,
QTRT1, SPECC1-DT, ENSG00000238123, CRYZL1, BRDT, ENSG00000283382, LINC01962, TAOK2, NECTIN1-AS1, ARMH4, MIR548X2, RTF2, LOC124900638, IDI2-AS1, MYO18B, ENSG00000180221, FBXW2, TSEN34, LYZL1, LOC101927661, KLHL24, LRIF1, FBXL15, GBX1, RBM26-AS1,
NNMT, ENSG00000271938, LRP11-AS1, STON1-GTF2A1L, RAB3IL1, AL021878.2, MYO5C, ALKBH5, DECR2, SMNDC1, RPL27, SMG9, PCDH19, PRAP1, LINC01572, TGM6, C7orf78, AP2M1, AL353708.3, FAM151B-DT, RHOG, BET1, VAMP2, SMARCA2, LOC124900502,
AC020978.5, LOC100507053, TWF2-DT, ABCA4, AC007656.2, RHOC, ENSG00000226149, DROSHA, SDK2, NUP93, ENSG00000235619, C1orf162, TMEM178B, NDUFB5, NPTX2, UBTFL7, LRP12, CHD1, TMEM52, MIR384, CNIH3, ENSG00000266969, AC064807.2, APBB1, ENSG00000241143,
LINC02674, STPG1, NAT1, DCUN1D2, FAT4, TTLL1, LINC01072, AC242426.3, MTCH1, SNORD108, RALGPS1, ENSG00000162840, AC103591.3, LARP4, EMC4, ENSG00000267475, TMEM269, PALM, NOM1, MIR9-1HG, H3C4, PANK1, BTNL12P, GRPEL1, ENSG00000224032,
CSF1, MIR4803, GRAMD1B, ENSG00000237980, MRPL38, TCP11L1, ZC3H3, STK17A, ENSG00000235494, AC093591.2, AC025423.4, SHKBP1, TOGARAM1, MLXIPL, PLCXD1, ENSG00000280836, MED29, MINK1, AC106706.1, DNAJC27-AS1, ADAMTS17, FKTN-AS1, INTS6L, RBM33, RALYL
